Organism: Rattus norvegicus
Source: Rat Genome Database disease ontology annotations
Evidence codes: ISO sequence orthology

Genes annotated directly (1):
- Igf1r (insulin-like growth factor 1 receptor): ISO from CTD; ISO from OMIM; ISO from ClinVar PMID:14657428

Disease: IGF1R-RELATED DISORDER
Identifier: DOID:9000145
Synonyms: IGF1R-RELATED CONDITION; IGF-I Resistance; INSULIN-LIKE GROWTH FACTOR I RESISTANCE; Somatomedin C, Resistance To; Somatomedin, End-Organ Insensitivity To
Parent terms: is a Growth Disorders; is a Multiple Abnormalities
